Organism: Drosophila melanogaster
Source: FlyBase gene groups

Members (10):
- CG10600 (uncharacterized protein)
- JMJD5 (Jumonji domain containing 5)
- JMJD6 (Jumonji domain containing 6)
- Kdm2 (Lysine demethylase 2)
- Kdm3 (Lysine demethylase 3)
- Kdm4A (Lysine demethylase 4A)
- Kdm4B (Lysine demethylase 4B)
- Kdm5 (Lysine demethylase 5)
- NO66 (Nucleolar protein 66)
- Utx (Utx histone demethylase)

Gene group: Jmjc family histone demethylases (JMJC-KDM)
Identifier: FBgg0000308
Parent terms: subgroup of 2-oxoglutarate-dependent dioxygenases (OXRPMO2O); subgroup of Histone demethylases (KDM)
